heterozygous
Homo sapiens, Harmonizome dataset GeneRIF Biological Term Annotations

Set type: biological term
Association: gene-biological term associations from literature-supported statements describing functions of genes
Measurement: association by literature curation

Genes (897):
AAAS, AAGAB, AARS1, ABCA12, ABCA3, ABCA4, ABCB1, ABCB11, ABCB4, ABCB6, ABCC2, ABCC6, ABCC8, ABCD1, ABCG2, ABCG5, ABCG8, ABO, ACAN, ACE, ACP1, ACP5, ACTA1, ACTA2, ACTN4,
ACVR1, ADAMTS13, ADAR, ADH1B, ADRB1, ADRB2, ADRB3, ADSL, AGL, AGRP, AGXT, AHI1, AIRE, ALB, ALDH2, ALDH3A2, ALK, ALMS1, ALOX12B, ALOX15, ALPL, ALS2, ALX4, AMER1, AMH,
ANGPTL3, ANK2, ANO5, ANOS1, ANXA5, APC, APOA1, APOA5, APOB, APOC3, APOE, APOL1, APOM, APP, AQP2, AQP4, AR, ARF6, ARHGAP31, ARHGEF28, ARL11, ARX, ASCL1, ASPM, ASXL1,
ATL1, ATM, ATP13A2, ATP1A2, ATP1A3, ATP2A2, ATP2C1, ATP6V0A4, ATP6V1B1, ATP7B, ATP8B1, AURKC, AVP, AXIN2, BAG3, BBS4, BCKDHA, BCL2, BEST1, BRAF, BRCA1, BRCA2, BRMS1, BSCL2, C12orf57,
C19orf12, C3, CACNA1A, CACNB4, CAMK2A, CAPN3, CARD14, CASK, CASP5, CASR, CAV3, CBLIF, CBS, CCL20, CCN6, CCR5, CD19, CDH1, CDH3, CDKN1A, CDKN2A, CDKN2B, CDKN2C, CDT1, CEP250,
CEP290, CERKL, CETP, CFC1, CFH, CFHR1, CFHR2, CFHR3, CFHR5, CFTR, CHD7, CHIT1, CHKB, CHM, CHMP2B, CHN1, CHN2, CHRNA5, CHRNE, CHST14, CHST6, CLCN1, CLCNKB, CLDN16, CLEC4M,
CLN3, CLU, CNGA3, CNGB3, CNTNAP2, COL11A1, COL1A1, COL1A2, COL2A1, COL3A1, COL4A1, COL4A3, COL4A4, COL4A5, COL5A1, COL6A1, COL6A2, COL6A3, COL7A1, COL8A2, COL9A2, COLQ, COMMD1, COMP, COMT,
CP, CPT1B, CPT2, CRB1, CREBBP, CRYAA, CRYBB1, CRYGD, CSF1R, CSTB, CTC1, CTLA4, CTRC, CTSA, CTSC, CTSF, CX3CR1, CXCL8, CXCR4, CYBB, CYLD, CYP11B1, CYP11B2, CYP17A1, CYP19A1,
CYP1A1, CYP1B1, CYP21A2, CYP27A1, CYP2A6, CYP2B6, CYP2C19, CYP2C8, CYP2D6, CYP3A4, CYP3A5, CYP4V2, CYP7B1, DCAF17, DCLRE1C, DCTN1, DDB2, DDHD2, DES, DHCR7, DICER1, DIO2, DKC1, DMD, DNAJC6,
DNM2, DNMT3A, DOCK8, DPY30, DPYD, DPYS, DSG2, DSP, DSPP, DUOX2, DYNC1H1, DYSF, EDA, EDAR, EDN1, EGFR, EGR2, EIF2B1, EIF2B4, ELANE, ELN, ENAM, ENPP2, EP300, EPAS1,
EPCAM, EPOR, ERCC1, ERCC2, ERCC4, ERCC6, ESR1, ESR2, EVC2, EXT1, EXT2, EYA1, EZH2, F10, F11, F12, F13A1, F2, F5, F7, F8, FA2H, FAM20A, FASLG, FBLN5,
FBN1, FBP1, FBXW7, FCGR2A, FCGR3A, FGA, FGB, FGD1, FGF10, FGF3, FGFR2, FGFR3, FGG, FH, FHL1, FKRP, FKTN, FLG, FLT1, FMO3, FMR1, FOXC1, FOXF1, FOXG1, FOXL2,
FOXP1, FOXP2, FOXP3, FRAS1, FREM2, FSHR, FTL, FUS, FUT2, FXN, G6PC3, G6PD, GAA, GABBR1, GABRA1, GABRG2, GALC, GAMT, GAN, GAR1, GARS1, GATA2, GATA3, GATA4, GATA5,
GATA6, GBA1, GBE1, GCH1, GCK, GCSH, GDAP1, GDF1, GFAP, GGCX, GH1, GHR, GHRHR, GJA1, GJA5, GJA8, GJB2, GJB6, GJC3, GLA, GLDC, GLI2, GLRA1, GLUD1, GNA11,
GNAS, GNE, GNPTAB, GNPTG, GNRHR, GP1BA, GP1BB, GPSM2, GPX1, GRK2, GRM6, GRN, GSK3B, GSN, GSTP1, GSTT1, GUCY2C, GUCY2D, GYG1, GYPA, HADHA, HADHB, HAMP, HBA2, HBB,
HBD, HBE1, HBG2, HCN4, HESX1, HFE, HFM1, HJV, HLA-B, HLA-C, HLA-DQA1, HLA-DQB1, HLA-DRB1, HLA-G, HMGA2, HMX3, HNF1A, HNF1B, HNF4A, HOMEZ, HOXD13, HP, HPRT1, HR, HRAS,
HRG, HSD11B1, HSD11B2, HSD17B3, HSD17B4, HTT, ICAM1, IDH1, IDH2, IDUA, IFITM5, IFNGR1, IGF1, IGF1R, IGFALS, IGHMBP2, IHH, IL10, IL17A, IL1B, IL1RN, IL2, IL23A, IL36RN, IL4,
IL6, INS, INSR, IRAK1, IRF6, IRS1, ITGA2B, ITGB3, ITPR1, JAK1, JAK2, KAT6B, KCNA5, KCNE1, KCNH2, KCNJ1, KCNJ11, KCNJ2, KCNJ3, KCNJ5, KCNQ1, KCNQ2, KCNQ4, KIF11, KIF21A,
KIR2DS1, KIR2DS4, KIR3DL1, KIR3DS1, KISS1, KIT, KL, KLK3, KMT2C, KPNA7, KRAS, KRIT1, KRT12, KRT14, KRT17, KRT4, KRT5, KRT71, KRT83, KRT9, LAMA2, LAMA3, LDLR, LDLRAP1, LEMD3,
LEP, LHB, LHCGR, LHX1, LHX4, LIPA, LMBR1, LMNA, LMNB2, LMX1B, LORICRIN, LPIN1, LPIN2, LPIN3, LPL, LRP1, LRP5, LRRK2, LTA, MAN2B1, MAPT, MBL2, MC4R, MDM2, MECP2,
MEFV, MEN1, MFN2, MFRP, MIF, MIR184, MIR196A2, MITF, MLH1, MMP1, MNX1, MPL, MPZ, MPZL3, MSH2, MSH6, MTHFR, MTM1, MTR, MTRR, MUTYH, MYB, MYH11, MYH2, MYH6,
MYH7, MYH8, MYH9, MYLK, MYO15A, MYO1C, MYO1F, MYO7A, MYO9B, MYOC, NAGK, NAIP, NAT2, NBN, NCSTN, NDUFA1, NEB, NEUROG2, NEWENTRY, NF1, NFKB2, NIPA1, NIPBL, NKX2-1, NKX2-5,
NLRP3, NLRP7, NME1, NOD2, NOG, NOS3, NOTCH2, NOTCH3, NPHP1, NPHP4, NPHS1, NPHS2, NPPA, NPR2, NQO1, NR1H4, NR3C1, NR3C2, NR4A2, NR5A1, NRXN1, NSD1, NTF4, NTM, NTRK2,
OCA2, OGG1, OLR1, OPA1, OPCML, OPN3, OPRM1, OPTN, ORAI1, ORC1, ORC4, OSMR, OTX2, OXTR, P2RX2, P2RY12, PAFAH1B1, PALB2, PALLD, PANK2, PARK7, PAX2, PAX3, PAX6, PAX8,
PCARE, PCDH19, PCSK1, PCSK9, PDE4D, PDE6B, PDGFRA, PHOX2B, PHYH, PIGV, PIK3CA, PIK3R1, PINK1, PITX2, PITX3, PKHD1, PKLR, PKP2, PLCE1, PLEKHG5, PLEKHM1, PLIN1, PLOD1, PMM1, PMM2,
PMP22, PMS2, PNKD, POLG, POLR1D, POMC, POMT1, PPARG, PPP1R3A, PPP2R1A, PRB4, PRF1, PRICKLE2, PRKAG2, PRKAR1A, PRKN, PRKRA, PRLR, PRNP, PROC, PROKR2, PROM1, PROP1, PROS1, PRPH2,
PRRT2, PRSS1, PSEN1, PTCH1, PTEN, PTGS1, PTPN1, PTPN11, PTPN2, PTPRC, PYGM, RAB7A, RAI1, RAPSN, RB1, RBBP8, RBM20, RECQL4, REEP1, REN, RET, RGS2, RHCE, RHD, RHO,
RLN1, RLS4, RMRP, RNASEL, ROBO3, ROGDI, ROR2, RP1, RP1L1, RPE65, RPGR, RPGRIP1, RPGRIP1L, RRM2B, RUNX1, RUNX2, RYR1, SACS, SAG, SALL4, SAMHD1, SBDS, SBF1, SCARB1, SCARB2,
SCN1A, SCN4A, SCN5A, SCN8A, SCN9A, SCNN1B, SDHA, SDHB, SDHC, SDHD, SEC23B, SECISBP2, SEMA3A, SEMA3B, SEMA7A, SERPINA1, SERPINA5, SERPINA6, SERPINC1, SERPINE1, SERPINF1, SERPING1, SETBP1, SETD2, SFTPC,
SGCA, SGCE, SH3BP2, SHH, SHOC2, SLC13A5, SLC16A2, SLC19A1, SLC19A2, SLC1A3, SLC22A12, SLC25A13, SLC25A4, SLC26A2, SLC26A3, SLC26A4, SLC29A1, SLC29A3, SLC2A1, SLC2A10, SLC2A2, SLC30A2, SLC33A1, SLC34A3, SLC40A1,
SLC46A1, SLC47A1, SLC47A2, SLC4A1, SLC4A11, SLC5A7, SLC6A3, SLC6A4, SLC6A8, SLCO1B1, SLURP1, SMAD4, SMARCA2, SMC2, SMC4, SMN1, SMUG1, SNAI2, SNCA, SOD1, SOS1, SOST, SOX10, SOX2, SOX9,
SPAG16, SPAST, SPG11, SPG7, SPI1, SPINK1, SPTA1, SPTAN1, SPTBN1, SPTBN2, SRD5A2, SRP72, STAT1, STAT3, STAT5B, STIM1, SURF1, SYCP3, SYNE1, SYNE2, SYNPO, TACR3, TACSTD2, TAFAZZIN, TAL1,
TAP1, TARDBP, TAT, TBC1D24, TBX20, TBXA2R, TCOF1, TECTA, TERC, TERT, TFAM, TFAP2A, TG, TGFB1, TGFB2, TGFBI, TGFBR1, TGFBR2, TGIF1, TGM1, TH, THAP1, THRB, TIMP2, TIRAP,
TK2, TLR1, TLR2, TLR4, TLR5, TLR9, TMC1, TMEM126A, TMPRSS6, TNF, TNFAIP3, TNFRSF13B, TNFRSF13C, TNFRSF8, TNFSF13B, TNNT2, TP53, TP63, TP73, TPM2, TPM3, TPMT, TPO, TREM2, TREX1,
TRMU, TSHB, TSHR, TSPAN12, TTN, TTPA, TTR, TUBB2B, TULP1, TWNK, TYMP, TYMS, UBE3A, UGT1A, UGT1A1, UGT1A4, UMOD, UNC13D, USH2A, VCP, VDR, VEGFA, VHL, VKORC1, VPS35,
VWF, WDR62, WFS1, WNK1, WNT10A, WNT4, WRAP53, WT1, XPNPEP2, XRCC1, XRCC2, XRCC3, XRCC4, XRCC5, YAP1, YARS1, ZEB2, ZIC1, ZIC4, ZMPSTE24, ZNF469, ZSWIM6
